# Fluctuating hepatomegaly

Organism: Homo sapiens
Source: Human Phenotype Ontology gene annotations

Intermittently increased size of the liver.

Genes with this phenotype in their diseases (1):
- MVK (mevalonate kinase): mevalonic aciduria (OMIM:610377)

Identifier: HP:0006564
Parent terms: is a Hepatomegaly
